OMIM Gene-Disease Associations
Organism: Homo sapiens
Source: Harmonizome
Disease- or phenotype-causing gene mutations for heritable human diseases or phenotypes curated from biomedical publications

ENAM (amelogenesis imperfecta, type ib)
PKLR (pyruvate kinase deficiency)
ELN (cutis laxa, ad)
FECD5 (corneal dystrophy, fuchs endothelial, 5)
ANLN (focal segmental glomerulosclerosis 8)
ABCC11 ([axillary odor, variation in])
PROM1 (cone-rod dystrophy 12)
CRTAP (osteogenesis imperfecta, type vii)
ANIB6 ({aneurysm, intracranial berry, 6})
DEL3Q29 (chromosome 3q29 microdeletion syndrome)
ORAI1 (?myopathy, tubular aggregate, 2)
SERPINB7 (palmoplantar keratoderma, nagashima type)
MYF6 (myopathy, centronuclear, 3)
LGMD1H (muscular dystrophy, limb-girdle, type 1h)
HEXA (gm2-gangliosidosis, several forms)
COL1A2 (osteogenesis imperfecta, type iv)
SLC46A1 (folate malabsorption, hereditary)
DYT15 (dystonia-15, myoclonic)
POMP (keratosis linearis with ichthyosis congenita and sclerosing keratoderma)
DEL18Q (chromosome 18q deletion syndrome)
AGTR1, PTGIS (hypertension, essential)
DRD2 (dystonia, myoclonic)
KCNQ1 (jervell and lange-nielsen syndrome)
ASPN ({lumbar disc degeneration}; A bone deterioration disease that has_material_basis_in gradual dehydration and tears located_in intervertebral disc. (Human Disease Ontology, DOID_90))
HOXA1 (athabaskan brainstem dysgenesis syndrome; OMIM mapping confirmed by DO. [SN]. (Human Disease Ontology, DOID_0050682))
FGF16 (metacarpal 4-5 fusion)
SGCB (muscular dystrophy, limb-girdle, type 2e)
IMPG2 (macular dystrophy, vitelliform, 5)
DEL19P13.13 (chromosome 19p13.13 duplication syndrome)
CXCR1, IL4R ({aids, slow progression to})
